Precocious puberty with Sertoli cell tumor
Homo sapiens, Human Phenotype Ontology gene annotations

Identifier: HP:0008204
Synonyms: Precocious puberty with Sertoli cell tumour
Parent terms: is a Precocious puberty; is a Sertoli cell neoplasm

Genes with this phenotype in their diseases (1):
- STK11 (serine/threonine kinase 11): Peutz-Jeghers syndrome (OMIM:175200)
